Organism: Homo sapiens
Source: Harmonizome dataset GO Cellular Component Annotations 2023
Set type: cellular component
Association: gene-cellular component associations from curated gene annotations
Measurement: association by literature curation

Genes (46):
THBS1, JPH1, SRI, ITPR3, SLN, FSD2, RTN2, JPH2, LOC100507537, PLN, RYR1, RYR3, CLEC18B, S100A1, TMEM38A, NOS1AP, SYNE2, TRDN, ANK3, ATP2A2, KLHL41, FKBP1A, GSTM2, FKBP1B, HAX1,
DMPK, RYR2, TMEM38B, DHRS7C, JSRP1, NOS1, HRC, MRLN, CCDC78, CMYA5, SLC30A7, ATP2A3, CASQ2, THBS4, CHERP, ITPR1, AKAP6, ITPR2, STIM1, CASQ1, ATP2A1

Gene set: sarcoplasmic reticulum
A fine reticular network of membrane-limited elements that pervades the sarcoplasm of a muscle cell; continuous over large portions of the cell and with the nuclear envelope; that part of the endoplasmic reticulum specialized for calcium release, uptake and storage. (Gene Ontology, GO_0016529)
Link: http://amigo.geneontology.org/amigo/term/GO:0016529
